# regulation of hormone secretion

Organism: Macaca mulatta
Source: Gene Ontology annotations
Aspect: biological process
Evidence codes: IBA biological aspect of ancestor; IEA electronic annotation

Any process that modulates the frequency, rate or extent of the regulated release of a hormone from a cell.

Genes annotated directly (5):
- HTR1A (5-hydroxytryptamine receptor 1A): involved in, IEA
- ANXA1 (annexin A1): involved in, IEA
- A0A5F7Z834: involved in, IBA
- SCG5 (secretogranin V): involved in, IBA
- CCKAR (cholecystokinin A receptor): involved in, IBA

Further genes annotated to more specific terms (127):
SCT, HFE, HNF4A, RAC1, FGA, GCG, SRI, CHGA, TM7SF3, GCK, LOC114676216, EDN1, RPH3AL, CRHBP, BRSK2, HTR2C, GNAQ, CDK16, SLC8B1, GDF9, GHRL, SOX11, C1QTNF1, PASK, NMB,
SLC9B2, SSTR5, KCNB1, CHD7, C2CD2L, SNX4, SOX4, AACS, GNAZ, UCN, CACNA2D1, CYP19A1, ALDOA, PICK1, GJA1, TFAP2B, ALOX5, CAPN10, NR1H4, FFAR1, CCL5, PLA2G6, INHBA, TCF7L2, GIP,
VAMP8, CLOCK, GNAI1, NEUROD1, drb1, TRPM5, NLGN2, NPVF, SLC16A1, FFAR4, CRY2, IL6, SPP1, PDX1, VAMP7, CRH, KISS1, INHA, ABCC8, KLF7, ABCA12, CRHR1, RAB11FIP5, NR1D1, EDN3,
FGB, RFX3, KCNK9, LOC694289, PPP3CB, FAM3D, RFX6, TNFSF11, FGG, CRY1, TFR2, STXBP4, ADRA2A, GNAO1, IL1B, GLUD1, NNAT, ADCY8, REST, IRS1, RAB11FIP3, RAPGEF4, RBP4, IRS2, HADH,
KISS1R, SIRT4, PAX8, CCN3, LOC708732, NOS2, MLXIPL, INHBB, GALR1, LEP, RAB11FIP1, MCU, TNF, IFNG, ADCY5, SLC2A2, GPER1, C1QTNF3, FFAR2, NKX3-1, PLA2G3, SYT7, SRRM3, LRRC8A, ISL1,
G6PC2, BLK

Identifier: GO:0046883
Parent terms: is a regulation of cell communication; is a regulation of hormone levels; is a regulation of signaling; is a regulation of secretion by cell
Regulates: regulates hormone secretion
Child terms with annotated genes: regulation of gonadotropin secretion (8); positive regulation of hormone secretion (67); negative regulation of hormone secretion (26); regulation of adiponectin secretion (4); regulation of peptide hormone secretion (97); regulation of histamine secretion by mast cell (4); regulation of steroid hormone secretion (11)
